Organism: Homo sapiens
Source: DISEASES (Jensen lab), knowledge channel; confidence from 1 to 5

Genes annotated directly (1):
- SGO1 (shugoshin 1): confidence 5, MedlinePlus

Term: chronic atrial and intestinal dysrhythmia
A syndrome characterized by a unique combination of cardiac arrhythmias and intestinal pseudo-obstruction. It has material basis in the mutated SGOL1 protein. Distinctive clinical features include atrial dysrhythmias, sick sinus syndrome (SSS) and valve anomalies and chronic intestinal pseudo-obstruction (CIPO).
Identifier: DOID:0060339
Synonyms: CAID; CAID syndrome
Parent terms: is a intestinal pseudo-obstruction; is a heart disease; is a syndrome; is a Cardiac Arrhythmias
